Organism: Gallus gallus
Source: miEAA, miRBase Seed family mature

microRNAs (1):
gga-miR-2130

microRNA set: CCCAGUG
